Organism: Homo sapiens
Source: Enrichr library Jensen TISSUES
Set type: genes or proteins expressed in a tissue or cell type
Resource: http://tissues.jensenlab.org/

Genes (24):
- AFP (alpha fetoprotein)
- ALB (albumin)
- ARIH1 (ariadne RBR E3 ubiquitin protein ligase 1)
- BLVRB (biliverdin reductase B)
- EDN1 (endothelin 1)
- F12 (coagulation factor XII)
- F2 (coagulation factor II, thrombin)
- GCG (glucagon)
- GPATCH3 (G-patch domain containing 3)
- IL6 (interleukin 6)
- INS (insulin)
- MLX (MAX dimerization protein MLX)
- NOS3 (nitric oxide synthase 3)
- PTPRE (protein tyrosine phosphatase receptor type E)
- PVR (PVR cell adhesion molecule)
- SERPINC1 (serpin family C member 1)
- SLC50A1 (solute carrier family 50 member 1)
- SMUG1 (single-strand-selective monofunctional uracil-DNA glycosylase 1)
- SST (somatostatin)
- TAC1 (tachykinin precursor 1)
- TAC3 (tachykinin precursor 3)
- TACR2 (tachykinin receptor 2)
- TACR3 (tachykinin receptor 3)
- XK (X-linked Kx blood group antigen, Kell and VPS13A binding protein)

Gene set: Portal_vein
